GO0046499 s adenosylmethioninamine metabolic process
Mus musculus, miEAA, miRWalk GO mature

microRNAs (8):
mmu-miR-124-3p mmu-miR-148a-3p mmu-miR-17-5p mmu-miR-29a-3p mmu-miR-29b-3p mmu-miR-340-5p mmu-miR-541-5p mmu-miR-7b-5p
